Disease: acinar cell carcinoma
Species: Caenorhabditis elegans
Database: Alliance of Genome Resources disease annotations
Description: A carcinoma that has material basis in abnormally proliferating cells, derives from spindle cells and/or derives from giant cells.
Identifier: DOID:3025
Synonyms: acinar carcinoma; acinar carcinomas; acinar cell adenocarcinoma; Acinar Cell Adenocarcinomas; Acinar Cell Carcinomas; Acinic Cell Adenocarcinoma
Parent terms: is a adenocarcinoma; is a malignant cystadenoma
Child terms with annotated genes: pancreatic acinar cell adenocarcinoma (3)
Evidence codes: IEA electronic annotation

Associated genes (1):
- apr-1 (Adenomatous polyposis coli protein;Adenomatous polyposis coli protein-related protein 1): implicated via orthology, IEA based on APC (Hsa)

Further genes annotated to more specific terms (3):
- lin-45 (Raf homolog serine/threonine-protein kinase)
- src-1 (Tyrosine protein-kinase src-1)
- src-2 (Tyrosine protein-kinase src-2)
